# IRF8 (interferon regulatory factor 8)

Organism: Homo sapiens
Source: ChEA3 tissue library, endocrine glands
Content: genes co-expressed with the factor in samples of this tissue

Co-expressed genes (300):
TASL, APBB1IP, RUBCNL, ARHGAP25, TKTL1, SPIC, HAVCR2, CD200R1, CMKLR1, RP11-439E19.6, RBMXL2, RPL7L1P9, GLULP3, RP11-466C23.5, LGALS9B, SYF2P2, MTND6P7, FOLR2, FGL1, RP11-501C14.7, EBI3, CD5L, SIGLEC12, RHOXF1, CTD-2370N5.3,
SIGLEC29P, ZNF479, BANF1P4, RP1-121G13.3, UBE2V2P2, JAML, RP11-82O19.2, CD200R1L, HPGDS, KRTAP4-11, WDR45BP1, WBP1LP7, PRELID3BP3, HK3, MTND1P11, FCGR3A, MIA-RAB4B, TMIGD3, RP11-136I14.3, RP11-139K1.2, CXCR2P1, RP11-1195F20.7, HSPE1P27, AC069154.4, AC015688.3,
GPBAR1, ADGRE4P, COX7CP1, PIP5K1P2, DCLRE1CP1, RP3-497J21.1, HMGB3P23, SEPTIN7P5, GABRA6, RP11-814E24.3, CTD-2311A18.1, AC005017.2, RP4-595K12.2, SIGLEC14, HESX1, PPATP1, CEACAM21, OR10AE1P, DOK2, RP11-40B20.1, LCP1, ZRSR2P1, RPL31P12, RP11-364P2.2, RP11-467H10.1,
GIMAP1, AL031601.4, RP11-534I8.1, MTCO1P17, OR2T2, P2RY10BP, AC074141.1, SNX19P1, RP4-717M23.2, CTD-2139B15.1, DUTP8, GPR84, RPL35P6, PHB1P19, OR2AF1P, RP11-545M17.3, GSTP1P1, NTAN1P2, RP5-1009N12.1, PRSS46P, RP11-392A14.9, SIGLEC9, ODF1, HNMT, RARS1P1,
RP11-444J21.2, NPM1P17, RP11-415D17.1, FEZ1, DEF6, GNGT2, CT45A7, DAB2, SUPT20HL2, HNRNPA1P31, ETV7, PROZ, HRH2, RP11-157J24.1, PWP2, ZDHHC11, RNASE1, RP11-458I7.1, RPSAP2, VN1R71P, RPSAP60, GLRA2, SNRPCP4, RP11-274B18.3, C22orf42,
RPL21P44, GPR34, UBE2Q2P6, CD300A, RP11-1319K7.1, RP11-195E2.2, CIR1P2, CTD-2537I9.19, RPL36AP10, NUDT16L2P, RPL7P16, OXT, PP2D1, PLCB2, KRT18P26, VNN1, HNRNPA3P4, CEACAM4, GAGE12E, AVP, MARCHF1, HAUS1P3, KRTAP4-7, CCL24, RNFT1P3,
TMEM14DP, CYBB, AC006028.11, CRYBB1, DSTNP4, CYP2A6, OR4B2P, OR10AA1P, RP11-643N23.1, AC104306.4, RP1-276J11.3, RTP1, AC083863.5, RP11-1315F8.2, NACAP6, OR52S1P, LILRA2, ITSN1, RAB40AL, RP1-152L7.9, OR6C6, RP11-1081L13.3, RP4-630J13.1, AC135999.2, RNF130,
CTD-2335O3.2, TMF1P1, JKAMPP1, KRT8P41, AC002056.3, MROH9, ARL2BPP4, NRBF2P3, KRT8P48, VDAC1P10, CT45A10, RP3-419C19.2, RP11-547L9.1, OR5M11, NRROS, MTND2P20, CDCA4P2, LIPT1P1, GAB3, LILRB2, RP11-215D10.1, CTB-25J19.1, PHB1P7, C1orf162, RP11-107P7.6,
ZNF679, DNAJA1P4, SLC15A5, PSMA3P1, WI2-89927D4.1, RPL35AP3, OR10W1, ABCA11P, RP11-175P19.2, MTND4P21, NPL, RP11-642D6.1, CYP2T1P, FANCL, OR5K2, RBM22P13, FES, RP11-312A15.3, RP11-139E19.2, TBX19, SNHG28, RP11-759A9.2, RP11-507K13.4, LINC00265-2P, CCSAP,
RPS12P2, RP11-1217F2.22, FGD2, CTD-2313J17.3, CTSL3P, HPRT1, AP000705.8, PRKCB, SAMSN1, ST6GALNAC4P1, AC092568.1, OFCC1, OASL, HSF2BP, APOBR, LAGE3P1, RP11-81M19.1, PRTFDC1, IL4I1, MTND5P15, CTA-246H3.11, TCAIM, MMD, CEBPE, IGSF21,
PALD1, CARD6, TIPE2, NPM1P13, PRPS1L1, PRSS41, GAPDHP36, CH17-13I23.1, NCK1, CTD-2014B16.1, RP11-188C12.2, RP11-754I20.3, HCLS1, C1QL3, RP11-166J5.1, CELF2, MAPK6P4, TAS2R31, CARD17P, TUBGCP3, KRT18P3, IKBKE, NPM1P36, HMOX1, KRT8P25,
MRPL9P1, ADCY5, ZCCHC8, ACTG1P10, TMSB4XP2, SRD5A3P1, PGGT1BP1, SDAD1P2, CREG1, HMGB1P3, FABP5P3, NME9, RP11-1348G14.7, WASF4P, POU3F2, CTBS, ATP5PDP4, ITIH6, GAB4, GKN2, TTC21A, SH3GL1P3, RPL7P45, VIM2P, IFNW1
